# Bronchodysplasia

Organism: Homo sapiens
Source: Human Phenotype Ontology gene annotations

Genes with this phenotype in their diseases (1):
- JKAMP (JNK1/MAPK8 associated membrane protein): neurodevelopmental disorder with seizures and impaired intellectual and language development (OMIM:621533, 1/1)

Identifier: HP:0006533
Parent terms: is a Abnormal bronchus morphology
